# negative regulation of neuron differentiation

Organism: Gallus gallus
Source: Gene Ontology annotations
Aspect: biological process
Evidence codes: IBA biological aspect of ancestor; IDA direct assay; IEA electronic annotation; IEP expression pattern; IMP mutant phenotype; ISS sequence or structural similarity

Any process that stops, prevents, or reduces the frequency, rate or extent of neuron differentiation.

Genes annotated directly (9):
- HES1 (hes family bHLH transcription factor 1): involved in, IEP PMID:17681138; IBA
- SIX3 (SIX homeobox 3): involved in, IEA; ISS
- DISP3 (dispatched RND transporter family member 3): involved in, IEA; ISS
- SOX3 (SRY-box 3): involved in, IMP PMID:14517545
- REST (RE1 silencing transcription factor): involved in, IBA; IEA
- MED1 (mediator complex subunit 1): involved in, ISS; IEA
- SOX2 (SRY-box 2): involved in, IMP PMID:14517545
- HEY1 (hes related family bHLH transcription factor with YRPW motif 1): involved in, IBA
- WNT2B (Wnt family member 2B): involved in, IMP PMID:12490564; IMP PMID:12921742; IDA PMID:15901663

Genes annotated directly: involved in, IEA (9):
CDK5RAP2, DIXDC1, BMP7, DTX1, ASCL1, CNTN4, CALR, PTBP1, A0A8V0ZBY8

Further genes annotated to more specific terms (5):
B2M, DLX2, FST, POU4F2, SHH

Identifier: GO:0045665
Synonyms: down regulation of neuron differentiation; down-regulation of neuron differentiation; downregulation of neuron differentiation
Parent terms: is a negative regulation of cell differentiation; is a regulation of neuron differentiation
Regulates: negatively regulates neuron differentiation
Child terms with annotated genes: negative regulation of mechanoreceptor differentiation (1); negative regulation of photoreceptor cell differentiation (1); negative regulation of amacrine cell differentiation (2); negative regulation of dopaminergic neuron differentiation (1); negative regulation of forebrain neuron differentiation (1)
